eGFP-NR4A1 K562 hg19
Homo sapiens, Enrichr library ENCODE TF ChIP-seq 2015

Set type: target genes near binding peaks of a transcription factor in ChIP experiments
Resource: http://genome.ucsc.edu/ENCODE/downloads.html

Genes (1199):
AASDHPPT, ABCA7, ABCD1, ABHD18, ABHD5, ABRACL, ACBD5, ACCS, ACTB, ACTL6B, ACTR3C, ACY3, ACYP2, ADAM15, ADAMTS14, ADAMTSL5, ADAT3, ADCK1, ADGRE5, ADIPOQ, ADNP, AFG1L, AGGF1, AGL, AGO3,
AHCYL1, AIF1L, AIFM3, AIMP2, AIRE, AK8, AKT2, ALDOC, ALKBH2, ALOX12, AMZ2P1, ANAPC16, ANAPC5, ANKIB1, ANKRD13D, ANKRD23, ANKRD30BL, ANKRD42, ANO8, ANP32B, AP1G1, AP5S1, APOC1, APOC2, APOC4,
APOC4-APOC2, APTX, ARFGAP3, ARHGAP4, ARHGDIA, ARID1A, ARIH1, ARMH1, ARPP19, ARRB1, ARTN, ARVCF, ASAH1, ASCC1, ASCC3, ASRGL1, ATP2B4, ATP5F1E, ATP5ME, ATP6V0B, ATP6V0E2, ATXN7L2, AURKA, AXDND1, B3GALNT2,
BAZ1B, BCAR3, BCAS2, BCAT1, BCL2L13, BCL9L, BCR, BCRP2, BHLHE40, BLCAP, BLOC1S4, BMPR1A, BMS1P4, BNIP5, BPI, BSN, BSN-DT, BTBD19, BTG2, BTN3A2, C10orf71, C10orf95, C11orf21, C11orf68, C19orf12,
C1GALT1, C1orf159, C1orf216, C22orf39, C2CD2, C2CD5, C5orf22, C8G, C9orf50, CALML5, CAMK1, CAMLG, CAPG, CARD8, CARD8-AS1, CARM1, CASKIN2, CASP2, CAV1, CBLL1, CBR4, CBX4, CC2D1B, CCAR1, CCDC126,
CCDC137, CCDC169, CCDC169-SOHLH2, CCDC24, CCDC57, CCDC6, CCL25, CCNB1, CCNG2, CCRL2, CCSER2, CD2BP2, CD58, CD7, CDC27, CDC34, CDH5, CDK13, CDK4, CDK5RAP2, CDKN2D, CDNF, CELSR2, CEMIP, CENPF,
CENPT, CEP104, CEP131, CEP170, CEP350, CEP57, CERT1, CETN1, CFAP298, CHAT, CHCHD4, CHD8, CHEK2, CHM, CHMP2A, CHRAC1, CHST14, CHST2, CHST3, CHTF18, CIB3, CIC, CITED2, CITED4, CIZ1,
CLCF1, CLCNKA, CLDN5, CLIC4, CLIP2, CLK2, CLPX, CLSTN3, CLTCL1, CMBL, CMPK1, CNFN, CNNM3, CNST, COA6, COA7, COG4, COL18A1, COL18A1-AS1, COL20A1, COL7A1, COMT, COPS6, COQ8A, COX18,
COX7A2, COX7C, COXFA4, CPLX2, CPNE1, CPSF3, CPZ, CROCCP2, CRTC1, CRY2, CRYZL1, CSTF1, CTF1, CTNS, CTRC, CTSH, CUL9, CWC25, CYB561, CYB5R3, CYB5R4, CYC1, CYTH1, DBNL, DCAF7,
DCANP1, DCTD, DCTN4, DDX19B, DDX50, DDX54, DEDD2, DEPDC5, DERL3, DFFB, DGAT1, DGCR11, DGCR2, DGCR5, DGCR6L, DGCR8, DHDDS, DHRS4, DHRS4-AS1, DHTKD1, DHX40, DIABLO, DIO3OS, DIPK1B, DLD,
DLG5, DLGAP1-AS1, DNA2, DNAAF1, DNAJC9, DNM1, DNPH1, DPY19L1, DR1, DRAP1, DRAXIN, DRC9, DRD2, DROSHA, DSCR9, DUSP1, DUSP13B, DVL1, DYM, DYNLT4, E2F1, EAF1, EBAG9, EBPL, ECH1,
EEF2K, EFHD2, EHMT1, EID2B, EIF4EBP1, EIPR1, ELOVL6, ELP6, ENGASE, ENO3, EOGT, EPB41, EPC1, EPHB2, EPHX1, EPHX2, EPO, EPX, ERAL1, EREG, ESPN, ESRRA, ETF1, EXO1, EXOC7,
EXOSC3, EZH2, EZR, F2RL3, FAAH, FAM216A, FAM219B, FAM24A, FAM76A, FAM76B, FAM78A, FANCD2OS, FASN, FASTKD1, FBLN2, FBN3, FBXO42, FBXW4P1, FBXW5, FDPS, FDX1, FEN1, FHIP2B, FIBCD1, FKBP2,
FKBP5, FKBP8, FLJ32224, FLJ36777, FN3K, FNBP4, FNIP1, FOXA1, FOXL2, FOXL2NB, FPGS, FREM1, FREY1, FRMPD1, FRRS1L, FSD1L, FTSJ1, FURIN, FUT6, FZD9, GALM, GALNT2, GALNT5, GALNT6, GAMT,
GASK1A, GCHFR, GDAP1, GDAP1L1, GDI2, GGACT, GGCT, GGNBP2, GIP, GIT1, GJA10, GMEB2, GNA13, GNAZ, GNB1, GNB1L, GNG3, GOLGA2, GOLGA3, GP1BB, GP6, GPATCH1, GPN3, GPR153, GPR3,
GRK6, GRN, GSC2, GSDMD, GSE1, GSG1L, GSTP1, GTPBP2, GTPBP3, GYPC, H2AC15, H2AC7, H2BC15, H2BC7, H3C4, HACE1, HADH, HAT1, HAUS6, HAUS8, HCST, HDAC6, HDHD5-AS1, HEBP2, HECTD3,
HECTD4, HEMK2, HERPUD1, HES2, HES3, HEXIM1, HIF3A, HIGD1A, HIKESHI, HINT3, HIRA, HIRIP3, HLCS, HLTF, HMGA1, HNRNPF, HNRNPH1, HPDL, HPN, HSCB, HSD17B14, HSDL1, HSF2BP, HSPA14, HSPA5,
HSPA9, HSPB7, HSPBP1, HSPG2, HTR5A, HYPK, IARS1, ICE1, IER3, IFNGR2, IKBKG, IL10RA, IL17RE, IL31, IL40, IMPA2, INO80E, INPP5K, INTS14, IQCN, IRF2BP2, IRF2BPL, ISOC1, IST1, ITGB1BP1,
ITGB7, ITPKA, ITSN1, IZUMO1, IZUMO4, JKAMP, JPT1, KANSL3, KARS1, KBTBD3, KCNMB3, KDM7A, KEAP1, KHSRP, KIAA1586, KIF16B, KIF2A, KIF5C, KLF1, KLF9, KLHL21, KLHL22, KLHL27, KLHL32, KLHL42,
KMT5C, KPNA6, KRABD3, KRIT1, KRTAP10-2, KRTAP7-1, L3HYPDH, LAMC3, LAMTOR1, LAPTM4A, LAPTM5, LCA5L, LCAT, LCN2, LDHA, LDLR, LENEP, LENG8, LEPR, LEPROT, LGALS12, LIMD1, LIN28A, LINC00111, LINC00482,
LINC00487, LINC00515, LITAF, LMBR1L, LMLN, LMNA, LMO2, LMOD1, LOC100128264, LOC100128292, LOC100128787, LOC100128788, LOC100128977, LOC100129196, LOC100130093, LOC100130148, LOC100130238, LOC100130557, LOC100130581, LOC100131564, LOC100131691, LOC100132774, LOC100134229, LOC100287177, LOC100289361,
LOC100289495, LOC100306951, LOC100505549, LOC100505678, LOC100505761, LOC100505964, LOC100506190, LOC100506810, LOC144481, LOC150185, LOC150197, LOC150776, LOC200261, LOC255512, LOC255654, LOC257358, LOC283050, LOC284751, LOC284865, LOC285972, LOC340037, LOC386597, LOC388588, LOC400752, LOC401109,
LOC401431, LOC643441, LOC647979, LOC727710, LOC728743, LOC729156, LOC730227, LOC731779, LOC93622, LPCAT4, LPIN1, LRFN4, LRG1, LRP8, LRRC4, LRRC56, LRRC61, LSM10, LUC7L, LYSMD1, MACC1, MAD2L1BP, MAD2L2, MAGI3, MALAT1,
MAMDC4, MAN2B2, MAP1LC3B2, MAP2K7, MAP3K6, MAPK6, MAPT, MAST1, MAT2B, MATCAP1, MAZ, MBLAC1, MBLAC2, MCFD2, MCHR1, MCRIP1, MDK, MEAK7, MEIG1, METTL13, METTL4, METTL6, MEX3D, MFSD12, MFSD8,
MGC16703, MICALL2, MIMS2, MINDY2, MIR1205, MIR1207, MIR1257, MIR1276, MIR1286, MIR1306, MIR130B, MIR141, MIR144, MIR148B, MIR182, MIR185, MIR196A1, MIR1976, MIR200A, MIR200B, MIR200C, MIR23B, MIR27B, MIR301B, MIR3177,
MIR3190, MIR3191, MIR330, MIR3618, MIR3651, MIR4257, MIR4273, MIR4280, MIR429, MIR4492, MIR4519, MIR451A, MIR451B, MIR452, MIR4645, MIR4724, MIR4727, MIR4729, MIR4732, MIR4736, MIR4738, MIR4748, MIR4750, MIR4761, MIR4766,
MIR4781, MIR4784, MIR611, MIR7-3, MIR7-3HG, MIR92B, MIRLET7BHG, MISO1, MKNK2, MLKL, MLXIP, MOB1B, MOB3A, MORC3, MORN5, MPV17L2, MR1, MRM1, MRPL23-AS1, MRPL40, MRPS26, MRRF, MSL2, MST1R, MTPAP,
MTURN, MUC1, MUC5B, MUCL3, MYBPHL, MYCL, MYLK3, MYO9B, MZT2A, NADK2, NBEAL2, NBPF1, NCAPH, NDC80, NDUFA12, NDUFA8, NDUFAB1, NDUFAF6, NDUFB9, NDUFS7, NDUFV3, NEAT1, NECAP1, NEFH, NEK9,
NEUROG3, NFATC3, NFE2L2, NFKBIA, NFYC, NHLRC4, NHSL3, NKAIN1, NKAPP1, NKIRAS1, NME3, NOM1, NPAS4, NPL, NPPA-AS1, NPPB, NPTN, NR0B2, NR1D1, NSD2, NSMAF, NSUN5, NUMBL, NUP210, NUP35,
NUP54, NUPR1, NUTF2, NXPH3, NYAP1, ODAD3, OPLAH, OR2AG2, OR2B11, OR52B2, OSGIN1, OTUD3, OTUD7B, OXLD1, OXSR1, P2RX1, P2RX4, P2RX6, PACC1, PARL, PARP1, PARP10, PATJ, PAX6-AS1, PCBP1,
PCBP1-AS1, PCCB, PCDH12, PCIF1, PCK2, PCMT1, PCYT2, PDE12, PDIA4, PDIA5, PDK1, PDLIM2, PDZD8, PEAR1, PEF1, PFKFB2, PHF10, PHF12, PHF19, PHLDB1, PIAS4, PIEZO1, PIF1, PIGV, PIK3C2B,
PIK3R2, PIM2, PIMREG, PITPNA, PITPNM1, PKP1, PKP3, PLAAT4, PLK3, PLXNA4, PMEPA1, PMS2, PNISR, PNMA8A, PNMA8B, PNMT, PNPLA6, POFUT4, POGLUT3, POLE2, POLE4, POLH, POLK, POLR1F, POLR2I,
POLR3G, POU6F1, PPCS, PPIH, PPIL2, PPM1F, PPP1R12B, PPP6R1, PRCD, PRECSIT, PRG3, PRKACA, PRKCSH, PRKCZ, PRPSAP1, PRR7, PRSS57, PSMB10, PSRC1, PTBP1, PTCRA, PTP4A2, PTPN7, PTPRCAP, PTS,
PUM1, PUS1, PYCR2, PYCR3, QRFP, QTGAL, QTRT1, RAB11FIP1, RAB29, RAB34, RAB37, RAB42, RAB4A, RAB8A, RABGAP1L, RAD9B, RALGDS, RAMAC, RAP1GAP, RAP1GDS1, RBBP4, RBM12, RBM18, RBM3, RBM43,
RBP5, RCCD1, RCSD1, REPIN1, REX1BD, RFC1, RFC4, RFX1, RHOG, RHOH, RILP, RIOK3, RITA1, RLN3, RNASEH1, RNASEH1-DT, RNF144A, RNF144B, RNF149, RNF2, RNF213, RNFT1, RNPEP, RNU6ATAC, ROCK1P1,
RPA2, RPAP1, RPL15, RPL23A, RPLP2, RPTOR, RPUSD1, RREB1, RRP1B, RSRC1, RTL10, RTN4R, RUFY3, RXFP4, S100A2, S100A4, SAC3D1, SAMD10, SAMD13, SAMD8, SARM1, SCAMP1, SCAMP4, SCAND1, SCARF2,
SCN9A, SCNM1, SDCCAG8, SDF2L1, SDHAF1, SDHC, SEC14L4, SEC31A, SEH1L, SELENOT, SELPLG, SEMA4B, SEPT5-GP1BB, SEPTIN5, SERBP1, SERINC2, SERINC4, SERPINF2, SET, SETD1A, SETMAR, SF3B3, SFI1, SFT2D1, SFT2D2,
SH2D5, SH3BGR, SH3BGRL3, SHANK3, SHISA7, SHLD1, SHPK, SHPRH, SIGLEC5, SLC12A4, SLC19A2, SLC22A20P, SLC25A1, SLC25A22, SLC25A45, SLC26A1, SLC27A5, SLC29A1, SLC2A1, SLC30A10, SLC31A2, SLC33A2, SLC37A4, SLC39A4, SLC49A3,
SLC5A11, SLC60A2, SLC6A5, SLC7A4, SLC9A7P1, SMAD7, SMCO1, SMDT1, SMIM20, SMTNL1, SNAI1, SNAPIN, SND1, SNF8, SNHG29, SNORA52, SNORA74B, SNORA84, SNORD42B, SNORD49A, SNORD49B, SNORD65, SNORD93, SNRPA1, SNX11,
SNX8, SOCS2, SOS1, SPACA9, SPDYC, SPEN, SPEN-AS1, SPG11, SPHK1, SPN, SPOUT1, SRARP, SRF, SRMS, SRP72, SRRM2, SRSF1, SRSF10, SRSF3, SRSF4, SRXN1, SSBP4, SSH3, SSMEM1, ST3GAL2,
ST3GAL3, ST6GALNAC1, STAM2, STAR, STARD4, STARD9, STIL, STING1, STK25, STK40, STRA6, SUMO2, SUPV3L1, SURF6, SWI5, SYCE2, SYNPO2L, SYT12, SYTL1, TAF1B, TANGO2, TAOK2, TAS1R2, TAS1R3, TATDN1,
TBC1D15, TBC1D19, TBCA, TBCB, TBCE, TBL1X, TBX1, TBX19, TBX6, TCAIM, TCAP, TCEANC2, TCERG1, TCFL5, TCP11L1, TCTN1, TERF2IP, TESK1, TET2, TEX19, TFAM, TFB2M, TFDP1, TGFBRAP1, TGIF2,
TGIF2-RAB5IF, THAP11, THAP7, THAP7-AS1, TM2D3, TM4SF19, TM4SF19-DYNLT2B, TM7SF2, TMCO6, TMED1, TMED4, TMEM100, TMEM106C, TMEM109, TMEM126A, TMEM135, TMEM151A, TMEM158, TMEM164, TMEM184A, TMEM209, TMEM231, TMEM242, TMEM250, TMEM253,
TMEM256, TMEM256-PLSCR3, TMEM258, TMEM267, TMEM43, TMEM53, TMEM59, TMIE, TMPRSS11F, TNFRSF1A, TOLLIP, TONSL, TOR3A, TP53BP1, TP53BP2, TPM4, TPTEP1, TRAF4, TRAPPC12, TRIM44, TRIP4, TRMT61A, TSEN54, TSLIG1, TSPAN32,
TSSK2, TTC1, TTC7A, TWF2, TXNRD2, U2SURP, UBA52, UBALD1, UBASH3A, UBE2C, UBE2G1, UBE2G2, UBE2M, UBE2QL1, UBE2S, UBE2W, UBE3C, UBIAD1, UBLCP1, UBR3, UBXN1, UBXN10, UCK2, UCN, UCP2,
UCP3, UFC1, UNC13D, UNC5A, UNK, UQCC1, UROD, UTP11, UTP3, VASP, VDAC2, VPS29, VPS35L, VPS54, VSTM2B, VSTM4, VTN, VWA1, WASF2, WDR4, WDSUB1, WEE1, WFDC1, WTAP, XPO1,
XPO5, YARS2, YDJC, YEATS4, YES1, YIF1A, YWHAH-AS1, ZAP70, ZBTB35, ZC3HAV1, ZCCHC10, ZDHHC8, ZFP36, ZHX1, ZHX1-C8orf76, ZMIZ1, ZMYND12, ZNF169, ZNF2, ZNF260, ZNF268, ZNF280D, ZNF282, ZNF32, ZNF33A,
ZNF37BP, ZNF428, ZNF471, ZNF487, ZNF512, ZNF571, ZNF580, ZNF586, ZNF593, ZNF595, ZNF598, ZNF638, ZNF644, ZNF672, ZNF692, ZNF718, ZNF74, ZNF767P, ZNF785, ZNF835, ZNRF1, ZSCAN5B, ZUP1, ZXDC
